# Sec62/Sec63 complex

Organism: Candida albicans SC5314
Source: Gene Ontology annotations
Aspect: cellular component
Evidence codes: IBA biological aspect of ancestor

A protein complex involved in the posttranslational targeting of proteins to the ER. In yeast, it is a tetrameric complex consisting of Sec62p, Sec63p, Sec71p and Sec72p.

Genes annotated directly (3):
- SEC63: part of, IBA
- CAALFM_C404440WA (Sec63 complex subunit): part of, IBA
- CAALFM_C109280WA (uncharacterized protein): part of, IBA

Identifier: GO:0031207
Synonyms: ER protein translocation subcomplex; Sec62/63 complex
Parent terms: is a membrane protein complex; is a endoplasmic reticulum protein-containing complex; part of endoplasmic reticulum Sec complex
